LHVS
Homo sapiens, Probes & Drugs

Targets (6):
- CTSC (cathepsin C): cellular pActivity 5.49
- CTSB (cathepsin B): biochemical pActivity 7.19
- CTSS (cathepsin S): inhibitor; covalent
- CTSH (cathepsin H): biochemical pActivity 5.85
- CTSK (cathepsin K): biochemical pActivity 8.92
- CNR1 (cannabinoid receptor 1): inhibitor; covalent
